Cell type: Splenic Red Pulp Stromal Cell, spleen
Species: Homo sapiens
Database: Human Reference Atlas ASCT+B tables
Located in: Splenic Red Pulp Stroma
Organ: spleen
References: https://doi.org/10.1002/eji.200425442

Protein markers (3):
- CD54+
- CXCL12+
- IL-6+
